Compound: chlorprothixene
Species: Homo sapiens
Database: DSigDB
Evidence: PubChem bioassay activity

Targets (12):
- CHRM4 (cholinergic receptor muscarinic 4)
- CHRM1 (cholinergic receptor muscarinic 1)
- KCNH2 (potassium voltage-gated channel subfamily H member 2)
- TDP1 (tyrosyl-DNA phosphodiesterase 1): Potency 23.715 uM; Potency 29.0929 uM
- DRD1 (dopamine receptor D1)
- CYP2D6 (cytochrome P450 family 2 subfamily D member 6 (gene/pseudogene)): Potency 2.5119 uM
- IL1B (interleukin 1 beta)
- RGS4 (regulator of G protein signaling 4)
- DRD2 (dopamine receptor D2)
- CHRM5 (cholinergic receptor muscarinic 5)
- DRD3 (dopamine receptor D3)
- CYP1A2 (cytochrome P450 family 1 subfamily A member 2)
